Organism: Homo sapiens
Source: Rat Genome Database disease ontology annotations
Evidence codes: IAGP association of genotype and phenotype

Genes annotated directly (1):
- BLVRA (biliverdin reductase A): IAGP from ClinVar; IAGP from OMIM; IAGP from ClinVar PMID:25741868; 1 more

Disease: Hyperbiliverdinemia
Identifier: DOID:9008068
Synonyms: BLVRA-RELATED CONDITION; GREEN JAUNDICE; HBLVD
Parent terms: is a Jaundice
